Transcription factor: ZNF777 (zinc finger protein 777)
Species: Homo sapiens
Database: ChEA3 tissue library, upper GI
Content: genes co-expressed with the factor in samples of this tissue

Co-expressed genes (300):
ADAT3, PEX10, EEF1A1P24, RP4-740C4.5, MTND5P29, C19orf38, MTCYBP19, RP11-473O4.1, RIT2, HYAL3, CYP7A1, VLDLR, PMCH, IRF5, RP11-113C12.2, ZSCAN25, ELOA3BP, HSFX2, UBBP5, GDF5-AS1, TBC1D20, TBC1D3P2, TRIM22, RP11-345J13.1, OTUD5,
DLX3, SMCO3, RPS26P6, RPSAP39, AC130464.1, RP11-512F24.1, CFL1P5, NANOGNBP2, RP11-178L8.4, GRID2IP, RPS12P28, RPSAP44, RPL12P26, RP11-342F17.1, RPL21P126, RP11-304F15.5, AP000797.2, RP11-227H15.7, TRMT2A, RP11-692C23.1, RP1-161C16.1, AC005042.2, RP11-392O18.2, PHB1P20, ZNF75D,
KB-1562D12.2, RP11-63K6.4, GMCL1P2, RP11-692M12.5, AC098592.7, RP11-12K11.1, RP11-651K21.1, CTD-3141N22.1, RPL31P35, AC092638.1, OR56A5, LIN9, OCRL, CTD-2224J9.4, FAM156B, KHSRP, SMARCD3, YWHAQP7, MED28P8, RBM22P4, EEF1GP7, GRAMD4P7, DNAJC19P7, NCAPGP2, FBXO38,
RP1-40G4P.1, GGCT, AC092641.2, RP4-764D2.1, AC073610.5, POLR1B, RP1-101G11.2, IPO4, AIMP2, SLC16A14, RP11-317B17.3, RP1-303A1.1, TPT1P4, EEF1B2P2, RPL6P29, TRIR, RPL23AP61, RP11-240E2.2, AC108463.2, FAM114A2, ZFYVE9P1, CTC-484M2.1, SERINC2, RPSAP46, RAB5C,
PABIR1, NOC2L, ZG16B, YPEL5P2, RP5-1106E3.1, RP11-844G16.1, LGR6, PACSIN3, STK16, NUP50, AQR, PFKFB4, ITGAD, SLC25A38, TBK1, JHY, XPO4, RPL29P19, TMX1, BATF, AC108059.2, GCHFR, RPL7P26, NEFH, CCT8P1,
RPSAP69, SLC38A10, RP11-51F16.8, TPCN1, WDR46, KICS2, SLC26A6, LIPT2, TMEM229A, MRPS10, BTBD6, RPL13AP23, SLC2A10, CHAMP1, BAX, KDM2A, FAM209A, RP11-275I14.2, GTF2I, TAF6, VEZT, RPL17P44, WIPI2, TMCC3, ARSB,
ARHGEF34P, BTF3P7, RP11-747I9.1, ANAPC1, RP11-112J1.1, SPACA1, TEX261, AXIN1, BCAM, NOD2, SIRPA, DMRTC2, MTFP1, CTD-2015H6.2, TRMT44, SRP54, RP1-159A19.3, ZNF683, AC068044.1, RP11-100N21.1, GMPSP1, OSGIN1, KTI12, MRPL53P1, AC073657.1,
CLPTM1, RPL7P25, TSR3, SERPINH1P1, TAF1C, SPATA9, UBQLN1, SLC13A4, IARS2, STAT1, CTSV, FPR2, PRXL2B, GSKIP, RPF2, RP11-685B14.1, DCAF4, MID2, ANLN, ANKRD6, CNTN1, CRYM, RPL23AP85, MAP1LC3B2, SRRD,
GOLGA2P5, GS1-184P14.2, CLMB, SCARB2, DHRSX, CRAMP1, ATPAF1, GFM1, FADS1, POU5F1B, RPL4P3, TMEM87A, RP11-254G11.1, IL1RAP, GLCCI1, GAPDHP62, TVP23C-CDRT4, FAAP100, RP11-92K2.2, RPL23AP59, LAMP3, RP11-439L8.2, RBM4, IWS1, NSF,
PRELID3A, RP11-163G10.2, PLEKHN1, PPAN, NCF4, PPP2R5A, RPL6P7, SLC35B3, ATRN, RHBDD2, TMED11P, PDF, FNDC5, RP11-460G11.2, SLITRK5, SLC39A14, C1QBP, RPL5P10, IFIT3, PARP6, RPL31P63, CIZ1, TOP1MT, ZNF653, UBQLN2,
DXO, SLC25A20, RP11-452G18.2, XPO6, E2F3P2, PSMD13, PDIA3, CHMP7, RPS2, CYP51A1, SV2C, RP11-2C24.9, TPMTP1, CCAR2, SLC25A24, ZNFX1, ARHGEF5, PROC, CHERP, IMMT, TNFRSF11B, LTBR, COX7B2, RPL21P107, PCYOX1L,
ZNF770, ALKAL1, CS, RPS26P13, TNS2, CREBZF, MCCC2, BMPER, AHCY, ZW10, SMAD3, TSN, SENP3-EIF4A1, EEF2K, PHC2, MAN1B1, IRAK1, PLAGL2, ZNF134, EEF1DP1, UTP4, CCDC71, RP11-177B4.1, ECD, KLF10
